Erophylla bombifrons: curated Gene Ontology annotations
Source: UniProt-GOA
Evidence codes: ISS sequence or structural similarity

mitochondrial inner membrane (cellular component, GO:0005743)
- MT-CYB (Cytochrome b): located in, ISS
